Transcription factor: ZNF598 (zinc finger protein 598, E3 ubiquitin ligase)
Species: Homo sapiens
Database: ChEA3 tissue library, pancreas
Content: genes co-expressed with the factor in samples of this tissue

Co-expressed genes (300):
FBRS, ZNF213, AXIN1, REXO1, CAPN15, ZNF865, CLCN7, SETD1A, DVL1, PKD1P6, TBC1D10B, FLYWCH1, WDR24, XAB2, STRN4, INTS1, PPP6R1, SCAF1, BRAT1, CIC, E4F1, HSF1, PKD1P1, ERF, ZNF205,
NCLN, NCOR2, HGS, KMT2B, TBL3, ATXN2L, POLRMT, ZNF316, ARHGAP39, SCRIB, TRAF7, TNRC18, MAP3K11, RAB40C, FAAP100, SPNS1, NDOR1, BCAR1, ZNF628, CSNK1G2, DHX34, CHERP, ZDHHC8, PRR12, RFX1,
RPUSD1, SNAPC4, LRRC14, CACTIN, SART1, PPAN-P2RY11, ZNF335, LMF2, SMPD4, CAPN10, GET4, DDX51, RHOT2, RAVER1, DUS1L, TRABD, NELFB, KLHL17, PHRF1, NFKB2, SF3A2, SIX5, AP5B1, ZGPAT, RHBDF1,
WDR81, INPP5E, ZNF787, PTPN23, PLXNB2, SRRT, UBALD1, VPS37B, MTA1, WDR90, AGAP3, DDX54, TRMT61A, FBXL19, CEP170B, SAMD10, RP11-1212A22.1, LRFN4, C1orf159, ANAPC2, TRMT2A, EDC4, ATAD3B, PLEKHH3, ZNF768,
RP11-958N24.1, SLC4A2, ATG2A, ZNF282, RNF31, OGFR, ATP13A1, AC093838.4, TRIM11, SKI, PELP1, SETD1B, ZNF707, CLUH, ZNF574, BICRA, WIZ, CPTP, DENND4B, SH3GL1, MGRN1, ESRRA, DPP9, FBXL6, DGKQ,
MAP1S, MBD3, BRF1, SBNO2, TAOK2, SAMD1, NUMA1, GMEB2, PNPLA2, SLC2A4RG, DCAF15, SIRT7, PIGQ, UNKL, MUS81, EME2, TSC2, AP5Z1, PPP1R12C, AP2A1, MGAT4B, SBF1, FBF1, ARHGDIA, UCKL1,
GRK2, TUT1, TELO2, MED15, NAA60, CASKIN2, DAZAP1, CEP131, SELENOO, ZNF579, RFNG, ATAD3A, NOC4L, XRCC3, TONSL, PKD1, TRAPPC14, CTBP1, STK11, MT-ND4, ATP13A2, MAZ, MVP, RNPEPL1, CCDC9,
INTS11, DGKZ, ALDH16A1, ABHD16B, MTG2, CRAMP1, ZNF646, MIIP, RPS6KA4, IGHMBP2, RP11-274B21.4, RTEL1, ZBTB7B, TRAF2, RNF126, TEPSIN, PEX10, CARD10, SACK1H, FZR1, DNASE1L2, BOP1, KLF16, PITPNM1, SIRT6,
NR1H2, MAP7D1, RAI1, SLC26A1, TMEM259, PIEZO1, ZMIZ2, MAP2K7, GTF2IRD1, LAMA5, AP3D1, PWWP2B, PCNX3, PPRC1, EPN1, DDX11, NEURL4, MNT, PGAP6, CLASRP, PXN, SIPA1, NCAPH2, EVPL, GLIS2,
AC138969.4, CRTC2, NELFA, TEDC1, TRIM47, PIDD1, LIME1, SGSH, CNOT3, MED25, FHOD1, RIN1, TPRN, NECAB3, RHBDF2, C19orf47, NAPRT, SNX8, MIGA2, INPPL1, PRKD2, ZNF276, LZTS2, SLC75A1, BCL9L,
UNC93B1, EML3, SCAMP4, RNF40, ELL, ARHGAP27, SSH3, TNK2, CTDSP1, NADK, FBXO46, TAFAZZIN, FAM234A, MIER2, PRR22, CUEDC1, SLC12A9, KCNN4, MYBBP1A, PLCB3, NUP62, PACS2, FIZ1, CNOT12, SLC66A2,
STK11IP, SYVN1, NLRX1, PAQR4, SLX1A, CDAN1, PIM3, MAPK8IP3, FRS3, OSBPL5, SLC52A2, SCNN1D, ATN1, AKT1, TSC22D4, HDAC10, CCHCR1, PRICKLE3, ARFGAP1, SHB, EVI5L, CPSF1, ANKRD11, PPP1R16A, SH2B1
